BCL11A (BCL11 transcription factor A)
Homo sapiens, ChEA3 tissue library, all tissues

Content: genes co-expressed with the factor in samples of this tissue

Co-expressed genes (300):
NFIB NFIA NEUROD6 SOX5 RUNX1T1 AMER2 SLC24A2 RP11-258C19.4 BCL11B THSD7A PTBP2 SOX4 ADD2 DAB1 DPYSL2 CTTNBP2 SUGT1 RP11-466G12.2 MYT1L SOX11 LRRTM4 RP11-708L7.7 CDH7 RANP5 SLC6A15
PLPPR1 RP11-397G17.1 EPHA5 NUDT3 CEP15 RP11-288K12.1 CNTNAP2 LDHAP4 XPR1 MAP1B PHACTR3 RP11-115C21.4 SHISA2 NBEA KCNQ3 AC000041.10 ETNK1 TCF4 ATRX DCX KNCN NREP HECW1 RP11-409K15.1 FAM117B
LCOR PDE1A SBNO1 MARCHF6 CASP2 CSRP2 CACNA1E CXADR FAM171B NOL4L WNK3 NHSL1 RASGEF1B AK3P3 SSBP2 ST6GAL2 RP4-635E18.9 TUBA1A SLITRK1 ARID2 SLC44A5 GRIA3 ZNF626 CH17-140K24.8 NYAP2
TIAL1 GPR12 PGAP1 TRMT9B STMN1 PABPC1P11 ANKRD10 TBC1D24 JAKMIP2 MAP2 CBX5 GSTA4 KCNH7 MPPED1 AKT3 RP11-640N20.8 FAM110B RUFY3 RIMKLB C3orf70 ATAT1 ZNF286B ZFP1 ZNF224 ADNP
PPP3CA TRA2A DSCAML1 FOXG1 RP11-455G16.1 SKA2 NDST4 NTRK3 BTF3P12 RP11-212F11.1 ALG1L10P ACVR2A RP11-33B1.1 ARRDC3 BEND6 TIA1 TRAPPC2 TP53BP1 MSRA CLCP1 ZBTB18 SETBP1 AGO3 AL365202.1 TULP4
ZNF333 ZIM2 ZFP82 CTC-412M14.5 RPSAP43 CORO2B TIAM2 CDC20P1 MIR1915HG HNRNPH1 TTC3 ZNF300P1 FGD4 GRIA1 SRSF6 CHRM5 ZFPM2 PTEN KLHL28 USP3 AC069282.6 AC009963.3 STAU2 NPAP1P3 ZDHHC15
DHX36 PLAA ZNF557 SEZ6 CELF2 EFR3B PCDHGA1 ZNF667 ZNF714 MLLT11 CYRIA VWA7 LYSMD1 ELOVL6 GALNTL5 DCLRE1C THAP6 RC3H1 TCF23 SRRM4 CDK5R1 MYNN CLCN3P1 FAM227A AC005176.2
ANKRD45 RP11-646I6.3 RP11-539G18.1 ZNF197 GPHN ST8SIA2 GAPDHP66 TMEM33 ZNF451 WTAP PPFIA2 LRRC1 SRGAP2B ST18 RPGRIP1L ANKRD36 ZNF286A RTN1 MLLT3 SLX4IP BRD3 EIF5AP2 LMO3 SYN3 CDH6
ZNF14 PPP2R2B IGSF21 KLF7 ZNF624 TACR1 UNC79 EFCAB5 ZEB2 NCAM1 ANKRD20A19P HAUS1P3 ENAH NKTR ZNF559 TMC2 RP11-488L18.6 RP3-419C19.3 GRIK3 RAX2 PELI2 DNMT3A MTND1P32 COQ3 ZNF84
RP11-113D6.10 PAN3 PRR4 KALRN RP11-321A17.3 UBR3 VN1R76P RNF182 MDGA2 RARS2 AC007560.1 ELMO2P1 PDS5B ZNF891 POLB ZNF674 KCNH8 SLC30A2 AC068724.1 EPHA7 THUMPD1 ZNF257 PCDHA9 AP002962.1 CRMP1
KCTD6 PDE6A ZNF124 RO60 DISP2 KCNV1 MARK1 ZNF793 PTPRD AFF3 NDUFB5P1 PDZD7 SLC1A6 RP11-203I2.2 PGBD2 LY6G5C VN1R81P RP11-488L18.3 AC007326.9 GRIK2 GPR161 SH2D6 ABCA17P FXNP2 HNRNPDL
RP4-669P10.19 PHIP DCUN1D4 OLA1P3 NXNL2 ELAVL4 C12orf76 NCMAP AKAP9 PAFAH1B3 ING1 STAG3L2 NNAT PAK5 SCAPER AC244489.1 FAT4 HEATR4 FSD1L PSMG4 TMEM121B GPR22 RP11-617J18.1 RP11-460E7.8 RP11-490K7.4
